Organism: Mus musculus
Source: miEAA, GO Annotations indirect mature

microRNAs (42):
mmu-miR-101a-3p, mmu-miR-101b-3p, mmu-miR-106a-5p, mmu-miR-106b-5p, mmu-miR-107-3p, mmu-miR-129-5p, mmu-miR-136-5p, mmu-miR-144-3p, mmu-miR-15a-5p, mmu-miR-17-3p, mmu-miR-17-5p, mmu-miR-181a-5p, mmu-miR-185-5p, mmu-miR-1943-5p, mmu-miR-199a-5p, mmu-miR-19b-3p, mmu-miR-203-3p, mmu-miR-20a-5p, mmu-miR-20b-5p, mmu-miR-210-3p, mmu-miR-223-3p, mmu-miR-297a-5p, mmu-miR-301b-3p, mmu-miR-30e-5p, mmu-miR-31-5p,
mmu-miR-324-3p, mmu-miR-3473a, mmu-miR-34a-5p, mmu-miR-425-5p, mmu-miR-466f-3p, mmu-miR-467f, mmu-miR-504-5p, mmu-miR-5101, mmu-miR-5125, mmu-miR-669f-3p, mmu-miR-692, mmu-miR-758-3p, mmu-miR-7a-1-3p, mmu-miR-7a-2-3p, mmu-miR-876-5p, mmu-miR-882, mmu-miR-9-5p

microRNA set: positive regulation of vascular endothelial growth factor receptor signaling pathway (GO:0030949)
